# Urinary Bladder Reperfusion Injury

Organism: Homo sapiens
Source: Rat Genome Database disease ontology annotations
Evidence codes: ISO sequence orthology

Adverse functional, metabolic, or structural changes in ischemic tissues resulting from the restoration of blood flow to the urinary bladder, including swelling; hemorrhage; necrosis; and damage from free radicals.

Genes annotated directly (1):
- ELANE (elastase, neutrophil expressed): treatment, ISO PMID:18165924

Identifier: DOID:9005932
Parent terms: is a bladder disease; is a Reperfusion Injury
